Organism: Mus musculus (genes given as human orthologs)
Source: Harmonizome dataset Allen Brain Atlas Adult Mouse Brain Tissue Gene Expression Profiles
Set type: tissue
Association: gene-tissue associations by differential expression of gene across tissues
Measurement: gene expression by in situ hybridization

High expression (987):
FGF6, TIFA, TCF3, GDPD3, RGS9BP, PHC3, ZSCAN20, SGCD, GTSF1L, RPS6KA2, SOX2, PCNA, SEM1, JAK1, FGFRL1, FAM185A, PRPF38A, MAGOHB, HMGB4, OR5I1, PIERCE2, HAS2, LGALS12, CCDC27, S100A6,
DENND6A, MEST, SERPINB9, SIX3, CCNA2, LMOD3, USP30, LONRF3, GLT6D1, ZNF778, PDGFRA, FKBP10, PNRC2, KLHL21, DCHS1, XPR1, NUS1, GOLGA7, MTM1, SF3B1, SOCS3, HOXA10, ITGA11, RXFP3, MMP12,
OR4M1, HPSE2, KDM5A, ZFYVE26, CWH43, HERC6, SH3GL3, ZNF394, ARHGAP27, GDF15, TP73, PTCHD3, LOC100506944, PHF13, C4orf33, KLHL7, LRRC15, POLQ, CNTLN, REG4, COP1, RXFP2, TJAP1, RNPEP, ASIC3,
MSRB3, SLC45A2, TMED1, CAPN7, SLC25A29, CPSF4, CD300LG, TRIQK, FOXM1, CTC1, SLC17A9, CPNE3, SYT4, CHAC1, OPTC, NRIP2, RFTN1, CIB4, E2F5, SRSF7, SH3BP5L, CD163, TARBP2, TCF21, VWA5A,
EED, CCL17, AKR1C3, SRD5A1, IFI44L, INTS14, CDK5RAP3, CXCR4, FREY1, NKAPD1, RHBG, GNB3, NUP205, GPR17, PHC1, SLC40A1, H3C15, LRRC10, CASP6, EVPL, WDCP, AGBL2, TEX22, FNDC9, EXOSC6,
EPPIN, ZBTB20, ZNF655, C6orf118, SLC35F4, PCDHA9, FAM50A, SLC15A4, TMEM240, PDS5B, ZNF280C, PCED1B, SGMS1, ZIC5, MST1, SARDH, GPR149, PRDM1, FANCL, SIRT1, P2RY2, TPO, KCNJ2, OR51A7, WFDC9,
ERAP1, PYY, UBE2U, SEC61A2, ZNF667, TGDS, TLL2, TRPC4, DCT, TBX2, WNT16, CSMD3, CD79B, FAM114A2, CES3, IRF8, GNA14, TP53INP1, ZNF839, TNFSF15, PROM1, CAPN6, WDR35, MRM2, TIA1,
ZBTB14, CERS4, DNAAF9, SAP130, CCDC6, C14orf180, RUNX2, GRM7, VEZF1, BCAP29, PCDHA11, CASD1, LEO1, IFT74, GTF2H3, ALDH18A1, JAM3, PEX7, FBXL18, FUBP3, POLD1, AGBL3, ASB7, ERG, PRF1,
APOBEC4, MARCHF7, PLA2G4F, ARHGAP23, FRAT1, PCDH11X, MRPL43, SLC44A2, AGER, APOA1, EEIG1, TOB1, POLL, PSAPL1, BTNL2, TEDC1, MED16, MAJIN, ANKRD22, AR, LRRC38, TEX56P, CRYZL1, DOP1A, ATP1B4,
BLCAP, DNTT, NEDD9, PLA2G3, RBM14, SIGIRR, TKTL1, XRRA1, HEXB, CHRNA2, ZNF502, NRP2, MED11, MYO1A, HAO2, EEF1D, PLAC8L1, HAP1, CARTPT, WDHD1, CLIC4, LRTM1, BTG4, GRK5, SFXN1,
SFI1, NT5C1B, TIAL1, WTIP, CD300LB, GABRG3, MINDY4, ATXN7L3B, ZSWIM5, SOX12, IGSF23, CPXM1, UNC79, MRPS11, MBD3L1, DCX, UQCC6, SPG21, ECEL1, BAG2, KCNK16, DRC4, ACER2, ZC3H12D, RTL5,
USHBP1, PALS2, MSLN, CEP170, MRPL50, SESN3, HACL1, ANKRD27, ZNF518B, U2SURP, SH3BP2, NPY2R, ITGAM, PILRA, IGSF5, USP29, POU2F3, SRSF11, XIRP2, C1QC, CFAP126, BRDT, SMURF2, NEIL1, RNF186,
PCDHA4, USP37, AGR2, LINS1, PNOC, ELF1, STK10, ASCL1, SEMA4D, SRSF1, CEBPA, ACOX1, PLEKHG2, NEO1, TMEM179B, TXNDC2, PLCD3, TRAPPC14, KISS1R, CHSY3, SCN5A, SLC44A1, OR51D1, EPHX2, PUS7,
IL36A, HSPA13, CXCL17, PRG3, ATRIP, C1orf52, TSPAN4, NUDT7, MKNK1, USF1, CHST3, POT1, RABIF, KLHL36, MYRF, PPP1R14C, RALB, SMG7, PGRMC1, CPT1B, NCAPG2, PEX12, SUN5, NOM1, TMPRSS11E,
CECR2, SMYD1, MID2, TXNDC17, GALNT2, NFATC3, SLC23A3, ITGA10, PRPF40B, CSPG4, SCAF11, CCND2, MKRN3, GAD2, RPS2, GUCY2D, CEP68, BMP10, BRD1, GIMAP8, CACNA2D3, ZSWIM7, PCDHGA10, GML, NFRKB,
NTS, SNCAIP, CEMIP2, DOK2, RAD51B, MAPKAPK5, PLXNB3, BBOX1, DICER1, CPSF7, CD36, ZFP82, DOCK10, MAU2, PNMA2, ADCK5, TEN1, ODF1, GNAT3, DBN1, CYBB, C1QA, NAA16, SIRAL2, FBXO47,
SGSM1, AMT, RMDN1, IL36R, CDC42EP2, RAPSN, PIWIL2, ARHGEF39, ASB9, TOP2A, NIPSNAP1, BAZ1A, MEMO1, WSB1, OC90, GABRG1, CIRBP, SLC32A1, ARHGEF16, PPAN, ERICH1, RER1, PRIM1, GPC3, NT5E,
NUDT16, TTC12, TMC1, BPI, GAL3ST2, STOX1, AWAT1, GPR22, NCOA5, CNIH4, BTLA, AADACL4, TBC1D10C, GPR153, THAP4, LRRC18, SPHK2, FOXJ2, ZMYM3, UBE2Z, SLC38A10, ETNPPL, TYMS, KANK1, RCE1,
APOLD1, GC, IFT140, C11orf96, TRO, GNPNAT1, CNTROB, MTHFD2L, PTPRS, CRH, BMP4, GPR65, PTAFR, XPO1, SLC5A8, ZNF488, DDX50, TMEFF2, KLHL29, HDGFL3, SLC1A7, DNAAF6, PISD, LEFTY2, GSDMA,
ZDBF2, VPS72, CERS5, GMNC, ARHGAP4, NR2E1, SYT1, OR1M1, GAD1, WWC2, AQP8, RALGDS, PIK3IP1, TRHDE, MAP3K1, HEXD, ALOX15, ZNF799, NELL1, TRPV2, SERPINB2, CDC6, TBX6, C20orf141, LRRC2,
TEX44, CCDC15, SSBP4, ERBB4, TAS2R41, HORMAD1, PCDH8, ATP13A5, SFPQ, SLC13A1, ORMDL1, WDR33, FBXL13, NRP1, TSLP, EFHC2, LY9, PENK, SEC61G, SLC67A2, CRNKL1, GAN, SBF2, PRMT1, ADAM12,
CBR4, CCDC169-SOHLH2, AOPEP, NGFR, PKHD1, CRHR2, RBM12B, SP4, PEMT, MAP6D1, RHBDL3, MESP1, BIRC2, COL6A1, NMRAL1, TAS1R1, WDR43, PNMA3, WT1, GPR50, CEBPE, ZNF250, WDR6, AUNIP, NKTR,
SP2, TBXT, PIK3C2G, ZBTB34, ALG14, SAMD14, NHLRC3, BARD1, HNRNPH3, NTAQ1, TP53BP1, DNAI4, LYPD1, NUP88, JUNB, TRA2B, SYT10, PPT1, OR7C1, CEP63, RPS23, RRM2, METTL2A, URI1, DLL1,
DCP1B, CTRL, ZNRF4, FAM120C, IL17RD, PDLIM5, PIAS4, GUF1, PKHD1L1, GART, UCN3, ZBTB5, POSTN, NLRC5, TM7SF3, RSAD2, CPA5, FAM110A, RDH16, VSIG2, SNTG1, OIT3, ZFYVE21, CHUK, HNRNPH1,
CDC42EP5, ALCAM, RIBC2, EBF2, DYNC2LI1, COQ8B, ANKRD45, NEU3, DBR1, TNFAIP2, GBX1, AGBL5, ZFX, KNL1, MTIF3, CCNC, CCDC125, FGF14, POPDC3, PPP6C, AICDA, GPR6, PSMG1, NRSN2, LANCL3,
FHL1, IRGC, CAPN13, GRIK1, NPRL3, CXADR, SERTAD4, GNAI2, ARMC12, DLK1, LRRD1, LAMA3, UTP15, RPS6KA4, SERPINA12, TRIM21, GPR20, PTPRH, CLEC4M, FAM81B, TP53, MORN1, CYYR1, TNFRSF10A, PLEKHA3,
C1QTNF3, FAM234B, PEX3, WNT5A, EPM2AIP1, ZNF689, LRRIQ4, FBP2, COX19, HAUS6, GP9, GSTCD, ZNF267, PLXDC2, SERPINA1, FCAMR, ASPM, COMMD2, PIANP, PTBP1, MAGEL2, TM4SF20, TICAM1, PAXX, EIF2AK4,
GPR83, HTR4, ZFR2, MBNL1, UGT2B17, LTO1, MACO1, ALG6, MCAM, C1QTNF7, LPAR1, KIF20A, ZNF879, MOSMO, INSRR, PGM3, MRTFB, ACMSD, C14orf39, LHX6, CENPP, GAREM1, KIDINS220, SH3BGRL, GRPR,
CELSR3, TMEM131L, IDUA, EDAR, MFSD2A, MCHR1, GNG4, NOS3, INSYN2A, KLK12, XRN1, MRGPRD, CDRT4, NPB, FAM53C, BEX1, VSIR, UCHL3, KLHL5, HJV, MYO15A, ACSM5, GPR146, F8, MCM3,
NTSR2, DRD1, LENG9, ZCCHC12, AURKC, POLR1D, ADH5, RNASET2, BUB1B, SLC43A3, CERS3, ADAM30, HPGDS, OR10A2, EVX1, TMEM215, HNRNPC, PRC1, PUDP, IGSF6, CST6, GLG1, TRHR, HELZ, GRIK3,
SEZ6L, MB, SLC12A1, BBX, LRRC19, RAPGEF3, UBALD1, CLEC12A, NPHP3, DNAH1, MTA1, FSHR, RBM12, CYP2C9, KCNH6, DPEP2, TOX4, EXOC3L2, OR51I2, GLOD4, GPR55, NUP160, ACSF3, ZDHHC9, NETO1,
POU3F2, TMPO, TBL3, ARID3B, KCTD20, VGLL2, KLKB1, PAK4, AMIGO1, CYP17A1, PALMD, DYNC2H1, PCNX3, CKAP2, SENP1, TMEM175, ADHFE1, CYBA, NHERF1, FAP, OR8H1, FGFBP1, TAS2R4, TNRC6B, GTPBP4,
CCDC138, AGBL1, FGD5, UNC93A, GNB4, CRISP2, CEP152, CD300LF, CLPP, SACK1B, PEG10, C9orf85, C12orf60, SHMT1, HSD17B1, GREM1, NMUR2, PIK3R5, CAPZA3, MUC6, GLRA2, HEATR1, HES5, USP27X, C19orf44,
PTPRZ1, ALDOB, KCTD21, ESM1, UBE3A, ALDH1B1, RERG, PCDHGA12, IGFBPL1, RALYL, PABPN1, MCMDC2, SPIDR, CLPB, SOX11, DONSON, ADGRG1, PHKA1, ZBTB44, ZWILCH, PTPN2, NFKB1, POU3F4, SZRD1, HYPK,
NEUROG3, CDK2, ADGRF1, STK11, ARHGAP28, FCN1, ZFHX3, SHISA7, ZNF569, RIC8B, SLC16A5, IL10RB, CYP21A2, SERAC1, XRN2, TAF1A, IL17F, PTPDC1, ULK3, TROAP, RSBN1L, ACIN1, DRD3, CDC42EP3, ZC3H14,
CHMP4C, INS, CDC14A, PLA2G1B, SERPINB13, SOX8, SETD4, UNC45B, PJVK, TAC1, STK26, CNGA4, VIT, RAB4B, REV3L, CYP1A1, ARID3A, CPSF4L, HEATR3, GSTZ1, CCSER1, LOC646862, DNAJC4, CNPY4, ZSCAN21,
RIPOR2, CLK1, BOC, UTP18, MIXL1, RBBP9, ERBIN, POLR2K, SPCS2, ACVRL1, CD68, ADAM17, ALG9, LPCAT1, SMC6, PNISR, GKAP1, GPR101, HPF1, AHCTF1, RPP40, PHF5A, TULP3, DNTTIP2, BEX4,
ADAMTS18, WBP1, ANAPC5, GFRA1, ISX, TENT2, DOCK6, IST1, CTNNA3, DBX2, CCNB3, IQCE, PFAS, OSCP1, RASGRP2, THBS3, LMO7, HOXB4, SCP2, SLCO1B3, ABCB10, GPX1, CSRNP3, NTPCR, AKAP8L,
PKN2, ZNF287, ANTXR1, FAM111A, NAGK, TMC2, SLF2, PCDHA5, PIGS, CHMP1B, TRARG1, SELENBP1, TNFRSF14, PDYN, FXYD4, PFN4, HGH1, KLHDC8B, CAPS2, TMEM54, MALT1, MAN2C1, OR4E2, SLC22A24, LBR,
ZNF296, SPAG11B, RGS9, SNX31, ZSWIM6, TMBIM4, DSC2, GPRASP3, CASP4, DNAJC13, ZNF462, WFS1

Low expression (605):
RXFP4, CCL21, GTPBP3, STARD13, VNN1, TECRL, TMEM60, SCUBE3, PTGIR, PADI1, CHCHD5, NMNAT1, RBFA, FRMPD1, REG1A, COX10, CCDC178, AGXT2, OR4D6, TMEM217, GLMP, IGFN1, ALG1, KERA, EMILIN2,
ABCA5, GPAT2, MINPP1, MCM9, MRPL18, DDX56, CD96, ABCB6, TCF23, MARCHF2, CSNK2B, CIAPIN1, HDDC2, RNF185, ADAT2, RARA, ATP6V0A4, RSRC1, VPS18, CCDC8, SIAH3, ARL8B, OSGEPL1, B3GNT4, YOD1,
GLE1, PRPF8, URB2, ARSA, DRG2, COQ10A, MRPS24, CRTAM, MRPS2, FILIP1L, DAPK3, ERBB2, SLC30A3, TRDN, NUFIP2, HFM1, BFAR, GRAP2, CABP2, TSC22D2, LSMEM1, CENATAC, TM4SF4, TXNDC15, PXMP4,
HOXD12, GAL3ST4, UEVLD, LRRN4CL, YTHDF1, SMYD4, BCHE, ABCF1, HOGA1, IKBKB, MOSPD1, CASP14, TAX1BP1, UBE2F, PDE6C, OR6A2, LIFR, SMCR8, ARHGAP15, LYPLA2, TERB2, CPEB1, PARP14, RBMX, NAA20,
DIABLO, MSL1, SLC28A2, FSTL3, FOXO4, DAB2IP, C1R, TMEM184C, SCFD2, LOC102723903, PHPT1, CSRNP1, SELENOT, GLRX2, SEC23A, BAIAP2L1, RTN4RL2, ITIH4, ORC6, DDX51, BRCC3, BCL2L11, DMGDH, CHMP2B, MGST3,
ATP5MC1, OTC, DDX4, BTK, UBA3, PDE6B, FOXH1, ADAM32, MME, TMEM221, EPG5, RASL11B, PAX5, SNX12, RBPMS2, SH3TC1, MEF2B, AIFM1, RHOH, KCTD14, KCNE2, STAP2, APBA1, SLCO4A1, SNAP91,
TMEM9B, RGS6, SCYL1, PRDX4, COX17, PPP2CA, COMMD5, ARHGEF28, PRXL2C, MOB1B, NOBOX, SLC20A1, RGS19, DCUN1D1, MELTF, RABL3, SLC22A16, TEDC2, ETNK2, RIBC1, GPN2, CPN2, COQ6, LRRC66, CCR9,
METRNL, NFIC, BBOF1, YPEL5, AIRE, ABLIM2, CASTOR1, SPICE1, STAT1, GNA13, ASGR1, LRG1, WWP1, TBC1D22A, GDF9, SYNCRIP, GPR18, LIM2, NLRP10, TRIM25, CFAP276, LRRC32, ADAMTSL4, APLNR, MAD2L1BP,
TYK2, CORO1A, HPS6, NDUFB3, CGAS, OR13D1, CHCT1, IRF9, ZG16, FDXACB1, TMIGD1, COQ3, NUDT12, TANC1, ANTXR2, C1orf159, C2orf76, CD70, MRPS18B, DSN1, NLRP12, PDIA5, ZFP69, SH3BGRL2, GCM1,
PCDHB16, MS4A5, LRRIQ3, TSEN2, NECAB3, AOX1, C1orf35, RPUSD1, SNF8, SUN3, NDUFAF3, TELO2, TBC1D12, FNDC4, TAT, LMAN2, IDI1, ZMAT5, CARMIL2, AGFG2, RAD52, CXCR2, GPR119, FAM171A2, HHIPL2,
DNAI1, TPGS1, NCF1, TMEM128, TUBAL3, NOP53, FAM178B, CRLF1, PGBD1, KLC2, BCDIN3D, TP53BP2, CNTD1, RIPOR3, NUDT5, TSLIG3B, SPAM1, OR51I1, PDPN, PSMD2, TOMM40L, MPZ, TLX3, OLIG3, HSPB6,
DCPS, CCDC127, EDF1, SCEL, MDFIC, RBM46, SRP54, PAM16, TRIM29, PPM1B, PHLDA2, PMM1, DPYD, NIFK, ZBTB26, TRAPPC2, ANAPC13, PI4K2B, SLC25A20, PTGIS, PLAU, CCDC186, FOXR2, FEM1A, CYB5R1,
MFSD6L, TMEM165, ACOT4, RAB4A, ZNF638, TDRD9, SIRT5, DEXI, ZSCAN30, TERB1, MAFG, SEC11C, BRICD5, DCPH1, SLC4A5, GUK1, TMT1B, ICAM4, GNG3, ASB13, C1orf216, NFIB, FHIP1A, AKT1S1, FBXL9P,
SFTPC, STAB2, MFSD6, SLC10A3, AMDHD1, WDFY2, CYP2S1, BRSK2, AP4B1, ZFP2, TPP1, NAA15, RBM38, CELA2A, DCAF17, UBAP1, JAGN1, COXFA4L3, DRAM1, CMTM3, CELSR2, SLC9A4, LUZP2, KASH5, IQUB,
ARHGEF2, HAX1, KDM8, HELQ, BCL7B, DNASE1L1, CRIPT, MTCH2, SYAP1, SLC4A2, POLR2J, ZNF317, KLHL27, SCN1B, ASAH2, AKAP10, ANXA1, CHPF, ISM1, EMILIN3, WDR31, TRIM68, PIN1, RNF4, GXYLT2,
CCDC13, IL12A, FGB, ANKRD49, MINDY1, GORAB, SPON2, GALE, SULT1B1, EML4, MRPS25, TAPT1, OOSP2, MDGA1, ANKMY1, VTI1A, JMJD4, DQX1, WARS1, BCL2L12, HDHD3, ZNF691, ADIPOR1, SYTL1, PELI3,
SERPINA6, IFNA4, PLK1, FMC1, GDI2, AP1M1, GSR, MBLAC2, LARP6, PRSS38, CSNK1G3, DOCK8, ARL14EP, FREM1, EIF5B, MAP1LC3A, AGTR1, SIGLEC9, TMEM106A, DUOXA2, SLC26A6, LRP3, HMBOX1, DRAM2, PLAA,
TRIM14, C12orf42, SLU7, FAM78A, HMOX2, HMGCLL1, NKAIN1, DPH6, IL5, GDF11, TM2D1, TEX261, CLEC4F, STK31, APLF, NIPBL, ADPRHL1, SI, SYVN1, LRRCC1, EVC2, BMP15, NAA60, WNT8B, CDV3,
LSR, DHX38, ACADL, CD177, DHX16, MAPKAPK3, CCNG1, WDR18, QRFPR, APOA4, CLDN23, LOC100129361, UNC50, GCGR, AFF1, ZNF672, KPNA1, GBF1, POLE3, ZDHHC8, CFAP119, ZBTB48, SERF2, GOLPH3L, SLC6A14,
PGAP6, PUS10, RAB11FIP5, RBM48, CARNS1, ATG7, ABCC1, ZNF260, STK39, C8B, CFL1, CRPPA, SELENOV, POC5, TMEM205, APOBEC2, PRR29, ARHGAP22, NUP54, APEX1, FITM2, MLXIPL, MYADM, BBLN, PRMT7,
ROBO2, KIF13B, FGL2, UMOD, IL12B, CFD, MANBA, RTN2, TNPO2, SNAP23, CPN1, MEP1A, CCDC22, ROR1, PLEKHO1, SAMM50, KCNN4, KCNB2, MRPL53, DUS1L, ST3GAL5, IP6K3, ENO1, MMAA, INA,
EFR3B, NVL, GRIPAP1, MAP3K13, THG1L, GALK2, TOMM22, FOXN2, STXBP1, ADGRA2, MINDY3, SALL2, TMEM71, IFI16, GPR157, FKBP2, HMCN1, ZNF473, ARMCX3, RNF7, BNIP1, NOX3, SACK1H, CYP2E1, SMG6,
GOLT1A, PPP2R3C, ZNF8, RHBDF2, ATG2A, PIP5K1C, GLRX3, PLIN5, MYADML2, COXFA4, PSPH, RUBCNL, ZDHHC3, KPNA3, FEZF2, CBY2, FBXO16, HS6ST1, DDX1, OLFM1, ABCD4, DOCK3, TIMM10B, TPT1, VAV2,
MYO7A, SERINC3, B9D2, PAQR9, SH3GL2, ZNF800, ACOX2, NUCB1, RAP1GAP2, ACADVL, SLC4A8, CCDC77, UGGT1, MRPS18A, PUM3, SIX1, PRRG2, SVOPL, ALDH7A1, PKLR, ZNF354A, NCAPD2, LYNX1, PSMB3, SORT1,
ATP6V0D2, COMMD1, GPR87, ATP6V1H, PARP10

Set: periventricular stratum of SeDg
